# TFDP1 (transcription factor Dp-1)

Organism: Homo sapiens
Source: ChEA3 tissue library, brain
Content: genes co-expressed with the factor in samples of this tissue

Co-expressed genes (300):
PFN1, YBX1, LMNB2, HMGA1, PTBP1, TPM4, HDGF, NIBAN2, EIF4A1, PABPC1, PPP1R14B, MSN, TAGLN2, HNRNPUL1, P4HB, SZRD1, EIF5A, MYOF, ITPR3, WDR1, PDIA4, KDELR2, LRRC59, SERBP1, SURF4,
PLP2, GANAB, MCM4, CCND1, CAPN2, VIM, ACTN4, SEC61A1, NUCLEOLIN, RALY, SLC1A5, MYO1C, PIEZO1, EIF4G1, CALR, PXN, SLC4A2, TPM3, DYNC2I2, FLNA, S100A11, MYBL2, RCN1, TXNDC5, EIF3B,
TYMS, HNRNPD, RRM2, DHFR, TLN1, S100A6, HNRNPA3, CAVIN1, DAP, GJD3, ITGA3, TRIM28, MYH9, RPL8, HNRNPM, TNFRSF12A, ANXA1, GNAI2, LMNB1, CAV1, CD151, NME2, S100A16, PCNA, RHOC,
FOXL1, SHC1, FOSL1, PDIA3, KHSRP, SNRPB, KCNN4, RHOA, TRAM2, HDLBP, SLC2A4RG, TUBB6, NT5DC2, RPS17, CLIC1, IRAK1, KIRREL1, SSRP1, PERM1, FUS, CTB-60B18.22, VCP, CFL1, NT5E, CHTF8,
HNRNPAB, RAVER1, ITGB1, G6PD, RANBP1, TCF19, TCIRG1, RPL19, SEPTIN9, CD109, ACTN1, SRSF1, HOXD13, LOXL2, AKR1C7P, MMP2, TKT, SDC1, HNRNPK, ITGA5, HMGN1, TCF3, SH2B3, ECE1, KRT80,
SRSF9, KDELR1, NME4, RPL27, LOXL1, MARVELD1, ELF4, JPT2, DAG1, BTF3, RPL35, ARPC1B, PADI3, COTL1, TRBV7-3, LGALS1, SH3GL1, RPS16, DEK, YAP1, SRSF2, FXYD5, EMP3, CD276, TGFB1,
MCL1, VCL, AK2, RPL11, CGB8, POLD1, RPLP2, HOXD11, RTL3, RPL10A, PA2G4, RPL30, PABPC4, RAB34, PSME3, FBL, CLIC4, RAC2, CD63, LAMC1, SBNO2, AHCY, CCNA2, TRAM1, SERPINH1,
EHBP1L1, APH1A, RPS20, MLEC, TNFRSF1A, MGAT4B, ANXA5, TXNRD1, CNN2, ILF3, SHMT2, SRM, RPLP0, PPDPF, TEAD2, HNRNPF, RPSA, DDX43P3, FKBP10, CYFIP1, YBX3, TSPAN4, RBM3, E2F1, TMCO4,
EIF4EBP1, U2AF2, RPL28, DUT, PPP1CA, TXN, GRN, FGFBP3, GGT8P, PPP4C, FLNC, EIF4A3, HOXD12, RPL26, ANP32B, ASF1B, RPL14, PERP, CAVIN3, TMED9, AC073621.2, RCC2, UHRF1, RPS4X, IQGAP1,
LAMP1, PHB2, KHDRBS1, RPL6, SND1, SIGMAR1, MDK, RP11-253M7.3, MAPKAPK3, FOXM1, CGB7, TMEM109, PRELID1, PDIA6, BAX, STEAP3, GALNT2, RPL7A, EEF1B2, DDOST, ATAD3A, ITGB3, GNB2, RBBP7, SYDE1,
CCN1, CSE1L, UBE2S, SF3B4, RAD23B, VARS1, RPS9, PTGER2, SSMEM1, CERS2, PGD, CKAP4, KPNB1, PRKDC, PARP1, CTNNAL1, APOBEC3B, NCAPG2, CDT1, S100A10, CTD-2228K2.1, RPS23, AKT1, NCAPD2, SERF2,
RCC1, IGF2BP1, TGFBR2, SLC39A1, KRTAP16-1, RPL29, SQOR, LSM4, HSPD1, DAZAP1, PALM2AKAP2, PRDX4, DNMT1, RPS2P5, MYL12A, HCG4P7, MYDGF, CARHSP1, PXDN, CD99, FN1, NUP188, PTTG1IP, LAPTM4B, MACROH2A1
